# precatalytic spliceosome

Organism: Gallus gallus
Source: Gene Ontology annotations
Aspect: cellular component
Evidence codes: IBA biological aspect of ancestor; IEA electronic annotation

A spliceosomal complex that is formed by the recruitment of a preassembled U5-containing tri-snRNP to the prespliceosome. Although all 5 snRNPs are present, the precatalytic spliceosome is catalytically inactive. The precatalytic spliceosome includes many proteins in addition to those found in the associated snRNPs.

Genes annotated directly: part of, IBA; IEA (7):
SNRPD2 SF3B5 SF3B4 PRPF38A PHF5A SNRPGP15 PRPF4

Genes annotated directly: part of, IBA (9):
WBP4 SMU1 SNRPD3 LSM3 SNRPE SNRNP35 RBMXL1 RAB33A PRPF38B

Genes annotated directly: part of, IEA (18):
- SNRPA1 (small nuclear ribonucleoprotein A')
- LOC121108097 (probable ATP-dependent RNA helicase DDX23)
- SF3B6 (splicing factor 3b subunit 6)
- EFTUD2 (elongation factor Tu GTP binding domain containing 2)
- SNRPC (small nuclear ribonucleoprotein polypeptide C)
- SF3A1 (splicing factor 3a subunit 1)
- SNRPB2 (small nuclear ribonucleoprotein polypeptide B2)
- LSM4 (LSM4 homolog, U6 small nuclear RNA and mRNA degradation associated)
- SF3B1 (splicing factor 3b subunit 1)
- SF3A2 (splicing factor 3a subunit 2)
- SNRNP200 (small nuclear ribonucleoprotein U5 subunit 200)
- SF3B3 (splicing factor 3b subunit 3)
- SNRPF (small nuclear ribonucleoprotein polypeptide F)
- USP39 (ubiquitin specific peptidase 39)
- SNRPN (small nuclear ribonucleoprotein polypeptide N)
- PRPF6 (pre-mRNA processing factor 6)
- SNRNP40 (small nuclear ribonucleoprotein U5 subunit 40)
- PRPF3 (pre-mRNA processing factor 3)

Further genes annotated to more specific terms (11):
- PRPF4B (pre-mRNA processing factor 4B)
- SNRNP48 (small nuclear ribonucleoprotein U11/U12 subunit 48)
- SNIP1 (Smad nuclear interacting protein 1)
- ZMAT5 (zinc finger matrin-type 5)
- ZMAT2 (zinc finger matrin-type 2)
- PDCD7 (programmed cell death 7)
- BUD13 (BUD13 homolog)
- MFAP1 (microfibrillar associated protein 1)
- CCDC84 (coiled-coil domain containing 84)
- CWC22 (CWC22 spliceosome associated protein homolog)
- SCNM1 (sodium channel modifier 1)

Identifier: GO:0071011
Parent terms: is a spliceosomal complex
Child terms with annotated genes: U2-type precatalytic spliceosome (29); U12-type precatalytic spliceosome (25)
